Gene signatures from one study
Organism: Homo sapiens
Source: MSigDB 2026.2.Hs, chemical and genetic perturbations

9 genes: COL11A1, CXCL3, DHX58, IFIT1B, IRF7, RET, SERINC2, SLC35D3, USP18
These are: Genes up-regulated in salivary, thyroid and mammary gland carcinomas developed in transgenic mice carrying RET allele with the MEN2A mutation (C634R). Source: Table 1. Study organism: Mus musculus.
Set name: HASEGAWA_TUMORIGENESIS_BY_RET_C634R

Publication: Hasegawa T et al., PMID 18542059
Abstract: Germline mutations in the RET tyrosine kinase gene are responsible for the development of multiple endocrine neoplasia 2A and 2B (MEN2A and MEN2B). However, knowledge of the fundamental principles that determine the mutant RET-mediated signaling remains elusive. Here, we report increased expression of mitogen-activated protein kinase phosphatase-2 (MKP-2) in carcinomas developed in transgenic mice carrying RET with the MEN2A mutation (RET-MEN2A). The expression of MKP-2 was not only induced by RET-MEN2A or RET-MEN2B mutant proteins but also by the activation of endogenous RET by its ligand, glial cell line-derived neurotrophic factor (GDNF). MKP-2 expression was also evident in the MKK-f cell line, which was established from a mammary tumor developed in a RET-MEN2A transgenic mouse. Inhibition of MKP-2 attenuated the in vitro and in vivo proliferation of MKK-f cells, which was mediated by the suppression of cyclin B1 expression. Furthermore, we found that MKP-2 is highly expressed in medullary thyroid carcinomas derived from MEN2A patients. These findings suggest that the increased expression of MKP-2 may play a crucial role in oncogenic signaling downstream of mutant RET, leading to deregulation of cell cycle.
